Disease: orofaciodigital syndrome IV
Species: Xenopus tropicalis
Database: Alliance of Genome Resources disease annotations
Description: An orofaciodigital syndrome that is characterized by dysmorphic facies, the development of harmartomas of the tongue, polydactyly and limb dysplasia, has material basis in autosomal recessive inheritance of mutations in the TCTN3 gene.
Identifier: DOID:0060374
Synonyms: Baraitser-Burn syndrome; Mohr-Majewski Syndrome; OFD4; OFDS IV; OFD Syndrome, Baraitser-Burn Type; OFD syndrome with tibial defects
Parent terms: is a autosomal recessive disease; is a orofaciodigital syndrome
Evidence codes: IEA electronic annotation

Associated genes (1):
- tctn3 (tectonic family member 3): implicated via orthology, IEA based on TCTN3 (Hsa)
